# GO0030145 manganese ion binding

Organism: Rattus norvegicus
Source: miEAA, miRWalk GO mature

microRNAs (1):
- rno-miR-145-5p
